Organism: Mus musculus
Source: singleCellBase
Tissue: Embryonic stem cells

Markers, PMID 31590918 (3):
Myod1, Myog, Tnni1

Cell type: Progenitor cells, Embryonic stem cells
Subtypes: Skeletal myogenic progenitors
Papers: Single-cell RNA-seq analysis of Mesp1-induced skeletal myogenic development
